Organism: Mus musculus
Source: DoRothEA
Confidence scale: A (highest, curated) to E (lowest, predicted from motifs or co-expression)

Confidence A, negative mode of regulation (22):
- Actr3 (ARP3 actin-related protein 3)
- Akt1 (Akt serine/threonine kinase 1)
- Aldh1a3 (aldehyde dehydrogenase family 1, subfamily A3)
- Arl2 (ADP-ribosylation factor-like 2)
- Bcl2l14 (BCL2 like 14)
- Bcl6 (B cell leukemia/lymphoma 6)
- Commd2 (COMM domain containing 2)
- Esrp2 (epithelial splicing regulatory protein 2)
- Gpr156 (G protein-coupled receptor 156)
- Haus7 (HAUS augmin-like complex, subunit 7)
- Myc (Myc proto-oncogene, bHLH transcription factor)
- Npc1 (NPC intracellular cholesterol transporter 1)
- Nt5c3 (5'-nucleotidase, cytosolic III)
- Rbm39 (RNA binding motif protein 39)
- Rbms3 (RNA binding motif, single stranded interacting protein)
- S100z (S100 calcium binding protein, zeta)
- Stab2 (stabilin 2)
- Tert (telomerase reverse transcriptase)
- Tnfrsf18 (tumor necrosis factor receptor superfamily, member 18)
- Tro (trophinin)
- Zfp462 (zinc finger protein 462)
- Znhit2 (zinc finger, HIT domain containing 2)

Confidence A, positive mode of regulation (86):
Abca2, Ackr3, Acvr1c, Ahcyl1, Ang, Ang2, Ang4, Ang5, Ang6, Ankrd46, App, Asap2, Atn1, Atxn7, B4galnt1, Batf2, Bicd2, C1ra, C1rb, Ccnd1, Cd80, Celsr3, Cep135, Cftr, Chrna6,
Cideb, Cnih1, Col27a1, Csf2, Defb36, Dip2b, Dmkn, Dmpk, Elp5, Ephb1, Epx, Etnk2, Fbxo7, Galnt6, Galt, Gas7, Grin3a, Hebp2, Hmcn1, Hs1bp3, Hspa5, Igf2, Il19, Ipo13, Irak2,
Ksr1, Lpin3, Lrrc59, Mb, Mcm10, Mrpl17, Myd88, Nbn, Ncbp3, Nes, Nf1, Nfe2l2, Pbxip1, Plxnb3, Pmpcb, Pomt2, Pou1f1, Ppard, Pprc1, Prss35, Ptpa, Ptprg, Rad21, Rarres1, Rbl2,
Rpp30, Six5, Slc6a4, Smim7, Tbc1d14, Tmbim6, Trappc6a, Tsfm, Tysnd1, Wt1, Zfp804b

Transcription factor: Ctcf (CCCTC-binding factor)
